Organism: Bos taurus
Source: Gene Ontology annotations
Aspect: biological process
Evidence codes: IEA electronic annotation; ISS sequence or structural similarity

Genes annotated directly (2):
- MYH9 (myosin heavy chain 9): involved in, ISS (has input collagen type I trimer)
- GSN (gelsolin): involved in, IEA

GO term: positive regulation of protein processing in phagocytic vesicle
Any process that activates or increases the frequency, rate or extent of protein processing in phagocytic vesicle.
Identifier: GO:1903923
Synonyms: positive regulation of protein maturation by peptide bond cleavage in phagocytic vesicle; positive regulation of protein maturation by peptide bond cleavage in phagosome; positive regulation of protein maturation by peptide bond hydrolysis in phagocytic vesicle; positive regulation of protein maturation by peptide bond hydrolysis in phagosome; positive regulation of protein processing in phagosome; up regulation of protein maturation by peptide bond cleavage in phagocytic vesicle
Parent terms: is a positive regulation of protein processing; is a regulation of protein processing in phagocytic vesicle
Regulates: positively regulates protein processing in phagocytic vesicle
